Organism: Gallus gallus
Source: Gene Ontology annotations
Aspect: molecular function
Evidence codes: IEA electronic annotation

Genes annotated directly: enables, IEA (15):
ACOD1, ACOD1L, DERA, FH, GLDC, HACL1, HOGA1, LOC101747660, MOCOS, NEIL1, NEIL2, NPL, POLB, PTGES2, TSEN2

Further genes annotated to more specific terms (153):
A0A8V0XPS2, A0A8V0Y3Y6, A0A8V0Z941, ACMSD, ACO1, ACO2, ADCY1, ADCY2, ADCY3, ADCY5, ADCY6, ADCY7, ADCY8, ADCY9, ADSL, ALDOA, ALDOB, ALDOC, ALKBH1, AMD1, APIP, ASL, ASL1, AUH, AZIN1,
AZIN2, CA10, CA12, CA13, CA14, CA15L, CA2, CA3, CA3A, CA4, CA5A, CA6, CA7, CA8, CA9, CBS, CD38, CENPV, CHAC1, CHAC2, CHDSD, COQ4, CSAD, CTH, CYLY,
DDC, DDTL, DGLUCY, ECHDC1, ECHDC2, ECHDC3, ECHS1, EHHADH, ENO1, ENO2, ENO3, ENO4, ETNPPL, FAHD1, FASN, FECH, FTCD, GAD1, GAD2, GADL1, GGACT, GGCT, GLO1, GLUL, GMDS,
GOT1, GSTM2, GUCY1A2, GUCY1A3, GUCY1B3, GUCY1B4, GUCY2C, GUCY2D, HACD1, HACD2, HACD3, HACD4, HADHA, HAL, HCCS, HDC, HDHD3, HMCES, HMGCL, HMGCLL1, HSD17B4, HTD2, IREB2, KYAT1, KYAT3,
L3HYPDH, LOC107055115, LOC418114, LOC424919, LOC431640, LTC4S, ME1, MGST2, MGST3, MLYCD, MOCS1, MVD, NAXD, NEIL3, NPR2, NTHL1, ODC, OGG1, PAICS, PAM, PARK7, PCBD1, PCBD2, PCK1, PCK2,
PDDC1, PDXDC1, PISD, POLG, POLL, POLQ, PPCDC, PTS, RNASET2, RPS3, SCLY, SDSL, SGPL1, SHMT1, SRR, SRRL, TBXAS1, TGDS, TKFC, TPI1, TYW1, UMPS, UROC1, UROD, UROS,
UXS1, XRCC5, XRCC6

GO term: lyase activity
Catalysis of the cleavage of C-C, C-O, C-N and other bonds by other means than by hydrolysis or oxidation, or conversely adding a group to a double bond. They differ from other enzymes in that two substrates are involved in one reaction direction, but only one in the other direction. When acting on the single substrate, a molecule is eliminated and this generates either a new double bond or a new ring.
Identifier: GO:0016829
Parent terms: is a catalytic activity
Child terms with annotated genes: protoporphyrin ferrochelatase activity (1); carbon-carbon lyase activity (47); carbon-oxygen lyase activity (68); carbon-nitrogen lyase activity (14); carbon-sulfur lyase activity (11); phosphorus-oxygen lyase activity (24); protein-DNA covalent cross-linking activity (1)
